MLL1/2 complex (GO:0044665)
Mus musculus, miEAA, GO Annotations indirect mature

microRNAs (14):
mmu-miR-1264-3p, mmu-miR-297b-3p, mmu-miR-3062-5p, mmu-miR-466a-3p, mmu-miR-466b-3p, mmu-miR-466c-3p, mmu-miR-466d-3p, mmu-miR-466e-3p, mmu-miR-466i-3p, mmu-miR-466n-3p, mmu-miR-466p-3p, mmu-miR-467g, mmu-miR-5098, mmu-miR-669m-3p
